Transcription factor: CREB3 (cAMP responsive element binding protein 3)
Species: Homo sapiens
Database: ChEA3 tissue library, liver
Content: genes co-expressed with the factor in samples of this tissue

Co-expressed genes (300):
CD63 RHOC DCTN2 ADPRS PUSL1 MANBAL CLTB SLC25A3 RABAC1 CLTA MUL1 EMC8 BUD31 MYDGF SLC61A1 COA8 CLIC1 ATP6V0D1 LRRC42 PPIC TSG101 UBE2J2 PLEKHJ1 TXNDC17 ABHD12
RNF7 PRDX5 DAD1 BAK1 MRPL52 PSMD8 SELENOS SMAGP GLRX3 ATP6V0B ATP6V1F DYNLT1 DSTN CDC42EP2 ARPC1A ORMDL2 DCUN1D5 RNASEK ELOVL1 MYL6 ARPC5L C14orf119 SDF2 TBL2 ANO10
TNFRSF12A GEMIN7 ATP6AP1 ANXA5 NME6 PSMD9 UBE2E2 TSPAN3 PFDN1 TAX1BP3 AP1S1 SLC17A5 ATP6V1H VDAC2 PDRG1 SEC13 ARF4 TMSB10 KRT10 RPS27L NOP10 TRAPPC4 PTPMT1 MTX2 RRP36
COPE TMEM51 TMEM147 RTL8C EIF4EBP1 ATP6V1G1 PRELID1 CIAPIN1 TMED3 GORASP2 SEC61G TRAPPC2L RCN2 PKIB SNRNP27 GPR108 SLC35B2 PPIB SRP14 SNX7 HM13 HSBP1 PSMD10 TIMM22 ARPC3
STUB1 STYXL1 TUSC2 EMC6 PPP2R1A MYL6B UBE2D2 ZNF576 DMAC2 CFL1 PDZD11 DDA1 ARFIP2 RRAGA GNG5 PHPT1 JPT1 COPS9 CIB1 OTUB1 RTCA STOML2 SIRAL1 COX5A ARL2BP
PHLDA2 MPG PAFAH1B3 TOMM5 LYPLA2 PLIN3 STRAP TOP6BL MED10 EFNA4 S100A10 AKIP1 CAMLG PELO RRAS PSMB5 AP1S3 MRPL17 SPA17 SBDSP1 DYNLT2B S100A11 BLOC1S4 MYL12B MTCH1
B4GALT7 NTMT1 RTL8B C11orf98 SERTAD3 ATXN10 MRPS34 PGAP4 RPS19BP1 ARPC2 UQCC3 KDELR3 PRR13 SLC35A2 FIBP CIAO2B MED31 UBE2E3 BECN1 C12orf75 RAB5IF CHMP1A CHCHD1 GSKIP FUCA2
DHRS7B GARIN5A GLB1 BAD TSPO ELL3 DOLK RNF25 P3H4 DRAM2 PGLS MRPL43 YIPF3 LRPAP1 RTL8A LSM4 ZDHHC12 ATP6V1D RAB25 ANXA2 UBTD1 VAMP8 TIMM10B MRPL21 TMED9
LPCAT4 CTC-487M23.8 TIMM13 CLDN7 AP2S1 ATP6V0E1 AACS TMED1 EMC4 TSPAN13 RP11-977G19.10 TUSC3 YIPF5 NANS ERLEC1 ANXA3 BTG3 TSEN34 ZFPL1 ZDHHC16 PSENEN KDF1 MBOAT7 NGRN MARCKSL1
PRAF2 ENOPH1 METTL5 ATRAID RDH14 ZNF581 APRT PSMD13 DPY30 TMEM11 PUDP BLOC1S2 DDOST SEC11A PET117 SELENOW MIEN1 LGALS3 REXO2 NCBP2AS2 GUK1 SLC75A1 CHMP4C FUNDC1 BAX
ARL3 PRSS8 TP53RK FANCF NICOL1 WDR25 RP1-199J3.5 NAA10 B9D2 RAB34 PPP1CA TRAPPC3 C1orf122 UQCR10 TPI1 PPP4C LSM10 RUNDC1 NUDT18 JMJD7 RAB9A NIPA2 S100A6 ZNF622 EIF3I
RPL39L TIMM17B IMP4 POP4 PPM1J VPS25 LAMTOR5 RUSC1 GGPS1 DGUOK MISO1 CNIH4 FBXW9 FDFT1 COX7A2 RHOA MPV17L2 LRRC73 TXNL4A PGAM1 POLR1C ELOB SSU72 GTF2E2 LRP10
